# Lethal infantile mitochondrial myopathy

Organism: Homo sapiens
Source: Orphanet rare diseases and associated genes

Lethal infantile mitochondrial myopathy is a rare mitochondrial oxidative phosphorylation disorder characterized by progressive generalized hypotonia, progressive external ophthalmoplegia and severe lactic acidosis, which results in early fatality (days to months after birth). Patients may present with lethargy and areflexia and may associate additional features, such as cardiomyopathy, renal dysfunction, liver involvement and seizures.

Associated genes (1):
- MT-TT (mitochondrially encoded tRNA threonine): candidate gene tested, (not yet assessed) PMID:1645537

Identifier: ORPHA:254857
Parent terms: is a Mitochondrial DNA-related mitochondrial myopathy
